# Rafiq syndrome

Organism: Xenopus laevis
Source: Alliance of Genome Resources disease annotations
Evidence codes: IEA electronic annotation

An autosomal recessive intellectual developmental disorder that is characterized by variably impaired intellectual and motor development, a characteristic facial dysmorphism, truncal obesity, and hypotonia and that has material basis in homozygous mutation in the MAN1B1 gene on chromosome 9q34.

Associated genes (1):
- man1b1.L (mannosidase, alpha, class 1B, member 1 L homeolog): implicated via orthology, IEA based on MAN1B1 (Hsa)

Identifier: DOID:0081097
Synonyms: CDG2U; MAN1B1-CDG; MAN1B1-RELATED CONDITION; MAN1B1-RELATED DISORDER; Mental Retardation, Autosomal Recessive 15; MRT15
Parent terms: is a autosomal recessive intellectual developmental disorder
